# TESTIS (BULK TISSUE)

Organism: Homo sapiens
Source: Enrichr library ARCHS4 Tissues
Set type: genes most highly and specifically expressed in a cell line or tissue across uniformly processed public RNA-seq samples
Resource: http://amp.pharm.mssm.edu/archs4

Genes (2316):
A2ML1, AACSP1, AADACL2, AARD, ABCA10, ABCA12, ABCA3, ABCA8, ABCB10P3, ABCB10P4, ABCB11, ABCC11, ABCC12, ABHD16B, ABHD4, ABT1P1, ACADL, ACE, ACE2, ACMSD, ACOX2, ACP4, ACR, ACRBP, ACRV1,
ACSBG2, ACSM1, ACSM3, ACSS1, ACTG1P22, ACTL10, ACTL7A, ACTL7B, ACTL8, ACTN2, ACTR3BP4, ACTRT3, ADAD1, ADAD2, ADAM11, ADAM18, ADAM20, ADAM21, ADAM29, ADAM32, ADAM33, ADAM7, ADAMTS13, ADAMTS17, ADAMTS6,
ADAMTS7P1, ADCY10, ADCY5, ADGB, ADGRB1, ADGRD1, ADIG, ADORA1, ADRA1D, ADRA2C, AFDN, AFF2, AGBL5, AGGF1P2, AGMO, AHNAK2, AK8, AKAP12, AKAP14, AKAP17BP, AKAP3, AKAP4, AKNAD1, AKR1C5P, AKR1C8,
AKR1E2, ALDH1A2, ALDH1A3, ALDH1L1, ALG1L15P, ALG3P1, ALKAL2, ALLC, ALMS1, ALMS1P1, ALOX15P2, AMH, AMHR2, AMIGO3, ANGPTL3, ANGPTL7, ANKAR, ANKMY1, ANKRD13B, ANKRD18A, ANKRD18B, ANKRD18CP, ANKRD18DP, ANKRD18EP, ANKRD20A1,
ANKRD20A10P, ANKRD20A11P, ANKRD20A2P, ANKRD20A3P, ANKRD20A4P, ANKRD20A5P, ANKRD20A8P, ANKRD20A9P, ANKRD24, ANKRD26P1, ANKRD26P3, ANKRD26P4, ANKRD30A, ANKRD30B, ANKRD30BL, ANKRD30BP1, ANKRD30BP3, ANKRD31, ANKRD36BP2, ANKRD36C, ANKRD53, ANKRD61, ANKRD62, ANKRD62P1, ANKRD63,
ANKRD7, ANKS1A, ANO1, ANO2, ANO4, ANOS1, ANTXRL, AOC2, AOX1, AP1B1P1, AP2A1, APLF, APOA1, APOBEC4, AQP5, ARF1P2, ARHGAP10, ARHGAP20, ARHGAP23, ARHGAP33, ARHGAP39, ARHGEF10, ARHGEF11, ARHGEF16, ARHGEF33,
ARHGEF37, ARL13A, ARMC12, ARMC2, ARMC3, ARMC8P1, ARRDC5, ART3, ART5, ARVCF, ASB9, ASIC3, ASPNAT, ASTN2, ASXL3, ASZ1, ATG9B, ATP11A, ATP1A3, ATP2A1, ATP7B, ATP8A2, ATP8B3, ATP8B5P, ATP9A,
ATRNL1, ATXN3L, ATXN7L2, AURKC, AXDND1, AZGP1, AZIN2, B4GALNT2, B4GALNT3, BAGE2, BAIAP3, BAMBI, BANF2, BARHL2, BBX, BCAR1, BCORL1, BCRP2, BEND2, BEND4, BFSP1, BHLHE23, BMPR1AP1, BMS1P22, BNC1,
BNIP3P30, BOD1L2, BOK, BOLL, BPIFA3, BPIFB3, BPIFB4, BRCC3P1, BRD1, BRD7P4, BRDT, BRPF3, BRSK2, BSN, BSNDP2, BTBD16, BTBD18, BTG4, BUB1B-PAK6, C1orf94, C1QL4, C1QTNF8, C2CD4D, C4B, C6,
C7, C7orf57, CA8, CABLES2, CABYR, CACNA1B, CACNA1E, CACNA1H, CACNA2D3, CACNB4, CALR3, CAMSAP3, CAND2, CAP2P1, CAPN11, CAPN5, CAPZA3, CARD10, CARMIL3, CARTPT, CASTOR1, CATSPER1, CATSPER3, CATSPER4, CATSPERD,
CATSPERQ, CATSPERT, CAVIN3, CBARP, CBLL2, CBLN1, CBX2, CBY2, CBY3, CC2D2B, CCDC106, CCDC110, CCDC116, CCDC136, CCDC141, CCDC144A, CCDC144CP, CCDC144NL, CCDC154, CCDC158, CCDC166, CCDC169-SOHLH2, CCDC172, CCDC178, CCDC179,
CCDC180, CCDC183, CCDC185, CCDC187, CCDC188, CCDC197, CCDC3, CCDC33, CCDC40, CCDC42, CCDC54, CCDC60, CCDC62, CCDC63, CCDC68, CCDC7, CCDC70, CCDC73, CCDC74A, CCDC74B, CCDC83, CCDC87, CCDC89, CCDC92B, CCIN,
CCN5, CCNA1, CCNB3, CCNJL, CCNO, CCNYL2, CCSER1, CCT4P1, CCT8L2, CD163L1, CD300LG, CDC14C, CDC42BPB, CDC42EP4, CDC50CP, CDH2, CDH23, CDIPTOSP, CDRT15L2, CDS1, CDY4P, CDYL2, CEACAM16, CEACAMP5, CELF6,
CELSR2, CELSR3, CENPVL1, CENPVL3, CEP131, CEP170B, CEP295NL, CEP72, CERS1, CERS3, CES3, CES5AP1, CFAP100, CFAP144P1, CFAP157, CFAP184, CFAP206, CFAP210, CFAP43, CFAP45, CFAP46, CFAP47, CFAP53, CFAP57, CFAP58,
CFAP61, CFAP65, CFAP70, CFAP77, CFAP91, CFAP99, CGNL1, CHCHD4P5, CHD5, CHEK2P2, CHGA, CHMP4BP1, CHODL, CHPF, CHRFAM7A, CHRM4, CHRNA4, CHST3, CIB4, CIC, CICP14, CICP16, CICP20, CICP3, CICP5,
CICP6, CILP, CILP2, CIMAP1A, CIMAP1C, CIMAP1D, CIMAP2, CITED1, CITED4, CKM, CKMT2, CLCA3P, CLCN2, CLDN11, CLDN20, CLEC12B, CLEC18A, CLEC18B, CLEC18C, CLK2P1, CLPB, CLTCL1, CLU, CLUH, CLUHP6,
CLXN, CMTM1, CMTM2, CMTR1, CMYA5, CNBD1, CNGA4, CNN1, CNNM1, CNTN2, CNTNAP3P2, COL10A1, COL11A2, COL15A1, COL16A1, COL17A1, COL1A2, COL20A1, COL25A1, COL4A3, COL4A4, COL6A5, COL7A1, COL9A3, CORO7-PAM16,
COX6B2, COX7B2, COX8C, CPA5, CPE, CPEB2, CPEB3, CPNE4, CPNE5, CPSF4L, CPT1B, CPXM2, CRACD, CRACDL, CRAMP1, CRAT, CRIPTOP5, CRISP2, CRYBG3, CSDC2, CSMD1, CSNK1A1L, CSNK1A1P1, CSNK1G2P1, CSPG4P10,
CSPG4P11, CST3, CT45A10, CT45A5, CT47A12, CT62, CTAG1A, CTAG2, CTAGE1, CTAGE10P, CTAGE13P, CTAGE16P, CTAGE3P, CTAGE6, CTAGE9, CTBP2P8, CTNNA2, CTNNA3, CTSV, CTXN1, CUBNP3, CXADRP2, CXADRP3, CYB5R2, CYCSP29,
CYLC2, CYP11A1, CYP11B1, CYP19A1, CYP26B1, CYP2D6, CYP2E1, CYP39A1, CYP4F23P, CYP4F25P, CYP4F29P, CYP4F30P, CYP4F32P, CYP4F35P, CYP4F60P, CYP4F62P, DAAM2, DAB2IP, DACT2, DAG1, DAZL, DBIL5P, DBX2, DCAF12L1, DCAF12L2,
DCAF4L1, DCAF4L2, DCAF8L2, DCBLD2, DCDC2B, DCDC2C, DCLK3, DCST1, DCST2, DDI1, DDX10P2, DDX18P5, DDX20, DDX4, DDX43, DDX53, DENND2B, DEUP1, DHH, DHX34, DIAPH2, DIP2C-AS1, DIPK1C, DIRAS1, DISP1,
DISP3, DKK3, DKKL1, DLEC1, DLEU7, DLGAP1, DLGAP2, DLGAP3, DLK1, DMRT1, DMRT3, DMRTC2, DNAAF3, DNAH1, DNAH10, DNAH11, DNAH12, DNAH14, DNAH17, DNAH2, DNAH3, DNAH6, DNAH7, DNAH8, DNAH9,
DNAI1, DNAI2, DNAI3, DNAI7, DNAJB8, DNAJC5G, DNALI1, DND1, DNHD1, DNM1P34, DNM1P46, DNM1P47, DNM1P51, DOCK11P1, DOCK3, DOK7, DOT1L, DPEP1, DPEP3, DPY19L2, DPY19L2P1, DPY19L2P2, DPY19L2P3, DRC1, DRC10,
DRC11, DRC11L, DRC2, DRC5, DRC7, DRICH1, DSCAML1, DSCR8, DTX2, DTX2P1, DUSP13B, DUSP15, DUSP21, DUSP8P1, DUSP9, DUTP7, DUXAP9, DVL1, DYNLRB2, DYRK1B, DYRK3, EBF3, ECHDC3, ECM2, EFCAB13,
EFCAB6, EFCAB8, EFL1P1, EGFLAM, EGFR, EGR4, EID3, EIF1AXP2, EIF4BP8, ELAVL2, ELFN2, ELK2AP, ELOA2, ELOA3P, ELOBP2, ELOVL2, EML5, EMX1, ENG, ENPP5, ENPP7P12, ENTHD1, ENTR1P1, ENTREP2, EPAS1,
EPB41L3, EPB41L5, EPHA10, EPHA4, EPHA6, EPHA8, EPHB1, EPPIN, EPPK1, EQTN, ERBB4, ERICH2, ERICH3, ERICH6, ERVV-1, ERVW-1, ESPN, ESPNP, ESR2, ESRRAP1, ETNK2, EVA1C, EVC, EVC2, EVI5L,
EVPLL, EVX2, EXD1, EXOC3L1, EXOC3L2, EYA2, EYA4, F8, FABP12, FAM106A, FAM106C, FAM110C, FAM133A, FAM135B, FAM13C, FAM153A, FAM153B, FAM153CP, FAM169A, FAM170A, FAM170B, FAM178B, FAM181A, FAM182B, FAM184A,
FAM185BP, FAM186A, FAM186B, FAM187B, FAM201B, FAM209A, FAM209B, FAM20A, FAM217A, FAM220CP, FAM222A, FAM228A, FAM229A, FAM238B, FAM25BP, FAM27E3, FAM47C, FAM53A, FAM53B, FAM78B, FAM81B, FANCD2OS, FANK1, FAR2P1, FAR2P2,
FAR2P4, FAT1, FAT2, FATE1, FBF1, FBLN2, FBN3, FBXL13, FBXL14, FBXL19, FBXL22, FBXL7, FBXO15, FBXO21, FBXO24, FBXO36P1, FBXO39, FBXO47, FBXW10B, FBXW11P1, FBXW5, FCGBP, FDPSP7, FDXR, FEN1P1,
FER1L5, FER1L6, FGD5P1, FGFBP2, FGFR3, FHAD1, FHIP1A, FHL5, FHOD3, FIBCD1, FKBP4P1, FKBP6, FLG, FLT4, FLVCR2, FMN1, FMR1NB, FNDC10, FNDC11, FNDC7, FNDC8, FOXE3, FOXJ1, FOXN4, FOXR1,
FRG2KP, FRMPD1, FSCN1, FSCN1P1, FSCN3, FSHR, FSIP2, FSTL3, FSTL4, FTCD, FTMT, FUNDC2P2, FZD8, GAB4, GABRD, GABRQ, GABRR1, GAGE1, GALNT17, GALNT18, GALNTL5, GALR3, GAPDHP52, GAPDHS, GARIN1A,
GARIN1B, GARIN2, GARIN3, GARIN4, GARIN5A, GARIN5B, GARIN6, GAS2L1, GAS2L1P2, GAS6, GAS7, GASK1A, GATA4, GATA5, GATA6, GATM, GBX1, GCM2, GCNT1P1, GDF1, GDF10, GDPD4, GFRA1, GFRA3, GGN,
GGTLC1, GJA1P1, GJA3, GJA6P, GJB1, GKAP1, GLI1, GLI2, GLIS1, GLUD2, GMCL2, GML, GMPR, GNL2P1, GOLGA2P1, GOLGA2P11, GOLGA2P3Y, GOLGA2P6, GOLGA2P9, GOLGA6A, GOLGA6B, GOLGA6C, GOLGA6D, GOLGA6L2, GOLGA6L6,
GOLGA8CP, GOLGA8DP, GOLGA8EP, GOLGA8F, GOLGA8G, GOLGA8H, GOLGA8IP, GOLGA8K, GOLGA8O, GOLGA8S, GOLGA8UP, GOLGA8VP, GPAT2, GPC1, GPC5, GPHA2, GPR135, GPR156, GPR37, GPR55, GPRC5B, GPSM1, GPX5, GRAMD4P8, GRB14,
GREB1, GREB1L, GRID1, GRID2, GRIK3, GRIK5, GRIN2C, GRK1, GRM2, GRM8, GSG1, GSTA1, GSTA2, GSTA3, GTF2A1L, GTF2IP13, GTF2IP5, GTF3AP2, GTSF1, GTSF1L, GUCA1A, GUCY2C, GUCY2GP, GUSBP6, GUSBP8,
GUSBP9, GXYLT1P3, H1-1, H1-4, H1-6, H1-7, H1-8, H2AB3, H2AC12, H2AC14, H2AC16, H2AC19, H2AC20, H2AC4, H2AC8, H2BC11, H2BC18, H2BC3, H2BC4, H3-4, H3C1, H3C13, H3C14, H3C15, H3C2,
H3C3, H3C7, H3C8, H3P4, H4C11, H4C2, H4C4, H4C5, H4C6, HADHAP1, HASPIN, HCN4, HDGFL1, HEATR4, HEATR9, HEG1, HERC2P10, HERC5, HEYL, HFM1, HGFAC, HHAT, HHIPL2, HIPK4, HK2,
HMCN2, HMGB1P23, HMGB3P9, HMGB4, HMGCS2, HMGN1P12, HMGN1P7, HMX1, HNRNPA3P16, HNRNPMP1, HNRNPRP1, HORMAD1, HORMAD2, HOXD1, HOXD3, HOXD4, HOXD8, HOXD9, HPCAL4, HR, HRNR, HS6ST1, HSD17B3, HSF2BP, HSF5,
HSFY1, HSFY2, HSPA12A, HSPA12B, HSPA1L, HSPA2, HSPD1P11, HUS1B, HYDIN, HYDIN2, ID4, IFNK, IFT140, IFT70A, IGF2, IGFALS, IGFBP5, IGFBP6, IGFBPL1, IGFL1P1, IGFL3, IGFN1, IGHEP2, IGSF11, IGSF9B,
IHO1, IL13, IL17B, IL1A, IL20RA, IL9RP4, ILDR2, IMP3P2, IMPDH1P11, IMPDH1P6, INCA1, INF2, INHA, INHBB, INSL3, INSM2, INSRR, INSYN2A, INTS1, INTU, IQCF1, IQCF2, IQCF3, IQCH, IQSEC3P1,
IQUB, IRGC, ISM2, ISYNA1, ITGA9, ITPR3, ITPRID1, IZUMO4, JADE3, JAG2, JAKMIP1, JAKMIP3, JAM3, JCAD, KARS1P2, KASH5, KBTBD11-OT1, KBTBD13, KCNG2, KCNG3, KCNH2, KCNH8, KCNIP3, KCNJ13, KCNK13,
KCNK15, KCNQ2, KCNS3, KCNU1, KCNV2, KCTD13, KCTD19, KCTD8, KDM4D, KDM4E, KDM5D, KEL, KHDRBS3, KIAA1210, KIAA1217, KIAA1328, KIAA1958, KIF17, KIF24, KIF26A, KIF28P, KIF2C, KIF4B, KIF5C, KIFC2,
KIFC3, KLF15, KLF17P1, KLF2P1, KLHDC9, KLHL10, KLHL11, KLHL15, KLHL17, KLHL25, KLHL4, KLK13, KLK15, KMT2C, KMT2D, KNDC1, KNOP1P2, KRABD1, KRT17P4, KRT17P5, KRT17P7, KRT18P31, KRT18P55, KRT18P57, KRT18P6,
KRT19P1, KRT19P2, KRT72, KRT8P13, KRT8P15, KRT8P38, KRT8P44, KRTAP21-1, L3MBTL4, LAMA1, LAMA2, LAMA3, LAMA5, LAMB2, LAMC3, LCA5L, LCN6, LCNL1, LDHAL6B, LDHAL6FP, LDHC, LEKR1, LEMD1, LETM1P2, LGR4,
LGR6, LHB, LHCGR, LIFR, LINC00328-2P, LINC01347, LIPF, LIPJ, LIPT2, LKAAEAR1, LMAN1L, LMNTD2, LMOD1, LOXHD1, LOXL4, LPA, LPAR2, LPAR3, LRATD1, LRGUK, LRP1, LRP8, LRRC18, LRRC24, LRRC37A11P,
LRRC37A4P, LRRC37A6P, LRRC37A9P, LRRC46, LRRC52, LRRC56, LRRC71, LRRC73, LRRC74A, LRRC75B, LRRC9, LRRIQ1, LRRIQ3, LRRN1, LRRTM1, LRTM3, LRWD1, LSR, LTBP4, LTV1P1, LY6K, LYPD4, LYPD6B, LYZL4, LYZL6,
LZTS1, MACF1, MAEL, MAGEA11, MAGEA12, MAGEA2, MAGEA4, MAGEA8, MAGEA9B, MAGEB2, MAGEB3, MAGEC1, MAJIN, MALRD1, MAMDC2, MAMLD1, MAMSTR, MAP3K19, MAP7D2, MAPK15, MAPK4, MAPK8IP1, MAPKBP1, MARCHF10, MARCHF11,
MARK1, MARK2P17, MARK2P6, MARK2P9, MARK3P3, MARK4, MAST2, MAT1A, MBNL3, MC1R, MCF2, ME3, MED26, MEDAG, MEGF11, MEI1, MEI4, MEIKIN, MEIOB, MEIOC, MEIOSIN, MERTK, MESTP1, MEX3B, MEX3D,
MFAP3L, MFSD2A, MFSD6L, MGAT4D, MICAL2, MIPOL1, MLF1, MLNR, MLXIPL, MMD2, MMEL1, MMP11, MMP15, MMP23B, MMP28, MORC1, MORN5, MOV10L1, MPC1L, MPP2, MRC1, MRO, MROH2A, MROH2B, MROH3P,
MROH5, MROH7, MROH7-TTC4, MROH8, MROH9, MRPS15P1, MS4A14, MS4A5, MS4A6E, MSH4, MSL3B, MSLNL, MST1, MST1R, MSX2, MTARC2, MTCL1, MTCL2, MTCO1P1, MTCO1P28, MTCO1P48, MTCO3P39, MTND4P34, MTND5P14, MTND5P33,
MTND5P6, MTRNR2L1, MTRNR2L10, MTRNR2L12, MTRNR2L8, MTUS2, MUC16, MUC5AC, MUC5B, MUSK, MYCBPAP, MYH1, MYH11, MYH13, MYH16, MYH4, MYH8, MYL9, MYLK3, MYO18B, MYO3A, MYO5B, MYO7A, MYO9A, MYO9B,
MYOCD, MYOM3, MYRIP, MZB1, NAA11, NAALAD2, NANOS2, NBEAP1, NBPF22P, NBPF4, NBPF5P, NBPF6, NCAM2, NCAPGP2, NCOA2, NDRG4, NDUFB5P2, NECAB3, NECAP1P2, NECTIN2, NEFH, NEK10, NEK11, NEK4P2, NEURL1B,
NF1P8, NF1P9, NFATC4, NGEF, NGFR, NHS, NINL, NIP7P3, NISCH, NKAIN1P1, NKAPL, NKD2, NKX2-4, NKX2-8, NKX3-1, NLRP14, NLRP4, NLRP7, NLRP9, NMBR, NMNAT2, NMUR2, NOC2LP2, NOP56P2, NOPCHAP1,
NOSTRIN, NOTCH2, NOTCH2NLA, NOTUM, NOX5, NPAP1, NPHP4, NPIPB6, NPTX2, NPY6RP, NR0B1, NR5A1, NRBF2P2, NRG2, NRK, NRSN1, NRXN2, NSUN7, NT5C1B, NT5C1B-RDH14, NTN3, NTNG2, NTRK1, NUDT10, NUDT11,
NUP210L, NUP62CL, NUPR2, NUTM1, NUTM2A, NUTM2B, NUTM2D, NUTM2F, NUTM2G, NUTM2HP, NXF2, NXF2B, NXF3, NXPE1, NYAP1, NYNRIN, NYX, OBP2A, OBSL1, OCA2, OCRL, ODAD1, ODAD2, ODAD2P1, ODAD4,
ODF1, ODF4, OFCC1, OFD1P6Y, OLFML2B, OMP, ONECUT1, OOEP, OPLAH, OPN5, OR10A4, OR10A5, OR1R1, OR2AG1, OR2D2, OR2D3, OR2H1, OR3A1, OR3A2, OR3D1P, OR4F3, OR4N2, OR52B5P, OR52N2, OR52V1P,
OR5BK1P, OR6A2, OR6L1P, OR7A5, OR7C1, OR7E47P, OR7M1P, OR8G5, OR9A2, OSBP2, OSBPL10, OSCP1, OSR2, OTOG, OTOP2, OTUD4P1, OTUD7A, OVOL1, OVOL3, OXCT2, OXCT2P1, P2RX6, PABPC3, PACRG, PAGE2,
PAGE2B, PAGE5, PAH, PAK6, PALM3, PAOX, PAPOLB, PAPPA, PAQR9, PARD3B, PASD1, PATE3, PAWRP1, PBX2P1, PCBP3, PCDH8P1, PCDHA2, PCDHA3, PCDHA6, PCDHA7, PCDHA8, PCDHAC1, PCDHAC2, PCDHB15, PCDHB17P,
PCDHB18P, PCDHB19P, PCDHGA2, PCDHGA3, PCDHGA4, PCDHGA7, PCDHGA9, PCDHGB1, PCDHGB2, PCDHGB3, PCDHGB4, PCDHGB5, PCDHGB7, PCDHGB9P, PCED1CP, PCGF7P, PCLO, PCNT, PCP2, PCSK4, PCSK6, PCYT2, PDC, PDCL2, PDGFRA,
PDGFRB, PDK3, PDSS1P1, PDSS1P2, PDZD2, PDZRN4, PEAK1, PEAR1, PEG10, PEG3, PENK, PFKFB4, PFN4, PGAM2, PGAP6, PGK2, PGLYRP2, PGPEP1L, PHB1P2, PHB1P5, PHF13, PHF21B, PHF24, PHF2P2, PHF7,
PHF8, PHOSPHO1, PHYHIP, PI16, PIH1D2, PIN1P1, PIP5K1B, PIP5K1P1, PIWIL1, PIWIL2, PIWIL4, PKD1, PKD1L1, PKD1L3, PKD1P1, PKD1P5, PKDCC, PKDREJ, PKHD1, PKMYT1, PLA2G5, PLAAT1, PLAAT5, PLAT, PLCD1,
PLCG2, PLCH1, PLCZ1, PLEKHA7, PLEKHG1, PLEKHG4, PLEKHH1, PLIN1, PLK5, PLLP, PLP1, PLPP4, PLPP7, PLPPR3, PLSCR2, PLSCR4, PLXNA1, PLXNB3, PLXNC1, PM20D1, PMFBP1, PMPCAP1, PNCK, PNLDC1, PNMA3,
PNMA5, PODN, PODXL2, POLR3DP1, POM121L1P, POM121L2, POM121L4P, POM121L6P, POM121L7P, POM121L9P, POMC, PON3, POTEB3, POTEC, POTEE, POTEF, POTEG, POTEH, POTEI, POTEJ, POTEKP, PP2D1, PPAN-P2RY11, PPARGC1A, PPEF1,
PPEF2, PPFIA4, PPM1E, PPM1J, PPP1R14A, PPP1R26, PPP1R26P1, PPP1R2B, PPP1R2C, PPP1R2P2, PPP1R36, PPP1R8P1, PPP3R2, PPP4R4, PRAME, PRDM9, PRDX2P3, PRELID1P3, PRKACG, PRKD1, PRM3, PRND, PROCA1, PROK1, PRPH,
PRPS2, PRR22, PRR35, PRSS12, PRSS21, PRSS30P, PRSS37, PRSS46P, PRSS48, PRSS50, PRSS54, PRSS55, PRSS58, PRTG, PSAPL1, PSMA8, PSMD10P1, PSPC1P2, PTCH1, PTCH2, PTCHD3, PTCHD3P3, PTF1A, PTGDS, PTGER4P2,
PTP4A1P6, PTPDC1, PTPN20, PTPN20CP, PTPN21, PTPN5, PTPRG, PTPRU, PTPRVP, PTX4, PWWP2AP1, PWWP3B, PYY2, QRICH2, QRSL1P3, QSOX1, RAB11FIP1P1, RAB11FIP3, RAB11FIP5, RAB3IL1, RAB40A, RAB6C-AS1, RAD21L1, RAD51AP2, RADIL,
RAF1P1, RANBP3L, RAP2CP1, RAPGEF5, RASD1, RASGEF1C, RASIP1, RASL12, RBAK-RBAKDN, RBM17P3, RBM17P4, RBM22P3, RBM22P4, RBM44, RBM46, RBMXL2, RBMXL3, RCC2P4, RCC2P6, REC114, RECQL4, REEP1, REEP6, REG3G, RET,
REXO1, RFPL3, RFPL3S, RFPL4B, RFX2, RFX4, RGPD1, RGPD2, RGPD3, RGPD4, RGS22, RGS5, RGSL1, RHBDF1P1, RHOBTB1, RHOT1P1, RHOXF1, RHOXF2, RIBC1, RIBC2, RIMBP3, RIMBP3B, RIMS1, RIMS4, RLIMP1,
RNASE1, RNF113B, RNF126P1, RNF133, RNF148, RNF151, RNF17, RNF180, RNF212B, RNF224, RNF32, RNGTTP1, ROCK1P1, ROPN1, ROPN1B, ROPN1L, ROR2, RORC, RPA4, RPAP2, RPGRIP1, RPL10L, RPL12P9, RPL23AP50, RPL7AP71,
RPS10P18, RPS16P5, RPS2P6, RSPH10B, RSPH6A, RTEL1-TNFRSF6B, RTL1, RTL9, RYR1, RYR2, SAGE1, SALL3, SALL4P7, SAMD11, SAMD11P1, SAMD5, SAMM50P1, SAPCD2P3, SAXO1, SAXO4, SBF1, SCAND3, SCAP, SCARA5, SCGB2B2,
SCGB2B3P, SCML1, SCML2P1, SCN9A, SCNN1D, SCUBE1, SDK1, SDK2, SEC14L4, SEL1L2, SEMA6C, SEMA7A, SEPTIN10P1, SEPTIN12, SEPTIN14, SEPTIN7P9, SERPINA3, SERPINA5, SERPINF1, SERPINF2, SETP5, SGIP1, SH3BP4, SH3GL3, SH3RF2,
SH3RF3, SH3TC2, SHANK3, SHC2, SHC4, SHCBP1L, SHE, SHISA6, SHLD2P2, SHROOM2, SHROOM2P1, SIGLEC12, SIGLEC20P, SIN3B, SIRPD, SLAIN1, SLC12A7, SLC15A5, SLC16A8, SLC1A6, SLC22A14, SLC22A25, SLC25A15P5, SLC25A2, SLC25A24P1,
SLC25A24P2, SLC25A27, SLC25A31, SLC25A39P1, SLC25A3P1, SLC25A5P4, SLC25A6P3, SLC26A8, SLC27A6, SLC2A14, SLC2A7, SLC30A3, SLC34A1, SLC34A3, SLC35E1P1, SLC35G6, SLC41A1, SLC45A4, SLC47A1P1, SLC4A3, SLC4A9, SLC52A3, SLC6A1, SLC6A10P, SLC6A16,
SLC6A2, SLC6A6P1, SLC7A2, SLC7A4, SLC7A5, SLC7A5P2, SLC9A2, SLC9A3, SLC9A3P2, SLC9A5, SLC9C1, SLC9C2, SLCO1B3, SLCO1B7, SLCO6A1, SLFNL1, SMARCA1, SMC1B, SMG1P1, SMG1P3, SMIM1, SMIM10, SMIM10L2A, SMIM10L2B, SMIM2,
SMIM21, SMIM23, SMKR1, SMOC1, SMOC2, SMPD4P1, SMPD4P2, SNAI1P1, SNAP91, SNAPC4, SNED1, SNRPCP4, SNRPGP18, SNTA1, SNTG2, SNX18P10, SNX18P12, SNX18P13, SNX18P1Y, SNX18P2, SNX18P25, SNX18P26, SNX18P3, SNX18P4, SNX18P5,
SNX18P7, SNX18P8, SNX18P9, SNX19P2, SOD3, SOHLH1, SOHLH2, SORT1, SOX17, SOX3, SOX30, SPAAR, SPACA3, SPACA4, SPACA5, SPACA7, SPAG17, SPAG6, SPAM1, SPANXB1, SPANXN1, SPARC, SPARCL1, SPATA12, SPATA16,
SPATA18, SPATA19, SPATA20, SPATA22, SPATA3, SPATA31A6, SPATA31B1P, SPATA31C1, SPATA31C2, SPATA31D3, SPATA31D5P, SPATA31E1, SPATA31F1, SPATA31F2P, SPATA31F3, SPATA32, SPATA8, SPATA9, SPATC1, SPATC1L, SPATS1, SPDYA, SPDYE4, SPEF1, SPEM1,
SPESP1, SPINK2, SPMAP2, SPMAP2L, SPMIP6, SPMIP9, SPOCK1, SPOCK2, SPPL2C, SPTBN2, SPTBN4, SRC, SREBF1, SRMP2, SRP68P3, SRPX2, SRRM5, SSMEM1, SSPOP, SSTR3, SSUH2, SSX1, SSX2, SSX2B, SSX3,
SSXP10, ST3GAL4, ST6GAL2, STAB1, STAG3, STARD9, STK31, STK32B, STK36, STPG2, STPG3, STRA8, STRCP1, STUM, STXBP5L, SULT6B1, SUPT20HL1, SUPT20HL2, SUSD3, SYCE1, SYCE3, SYCP1, SYCP2, SYN2, SYNE1,
SYNE2, SYNGR4, SYNPO2, SYPL2, SZT2, TAF13P2, TAF4B, TAF7L, TANC2, TAS1R1, TAS2R3, TAS2R30, TATDN2P1, TATDN2P2, TATDN2P3, TBATA, TBC1D21, TBC1D26, TBC1D28, TBC1D29P, TBC1D3F, TBC1D3P1, TBC1D3P2, TBC1D3P5, TBC1D8,
TBX1, TBX2, TBX22, TCAM1P, TCEAL5, TCEAL6, TCF24, TCF3P1, TCFL5, TCHH, TCP10L, TCP10L2, TCP10L3, TCP11, TCP11X2, TDRD1, TDRD10, TDRD12, TDRD15, TDRD5, TDRD6, TDRD9, TEKT1, TEKT2, TEKT3,
TEKT4, TEKT5, TENT5D, TERT, TEX101, TEX11, TEX12, TEX13C, TEX13D, TEX14, TEX15, TEX19, TEX26, TEX35, TEX36, TEX38, TFCP2L1, TFDP3, TG, TGIF1P1, TGM7, THAP12P5, THAP12P8, THBD, THSD7A,
TIMD4, TIMM9P1, TIMP3, TJP1, TKTL1, TKTL2, TLE4, TLN2, TLX2, TMC3, TMCO2, TMCO5A, TMCO5B, TMED11P, TMEM130, TMEM163, TMEM190, TMEM191A, TMEM191B, TMEM200B, TMEM215, TMEM229A, TMEM229B, TMEM232, TMEM247,
TMEM26, TMEM270, TMEM278, TMEM31, TMEM52, TMEM63B, TMEM63C, TMEM89, TMEM95, TMIGD3, TMPRSS9, TMX4, TNP2, TNRC6B, TNS1, TNS2, TNXB, TOM1L2, TOMM20L, TOPAZ1, TOX2, TP53TG3, TP53TG3B, TP53TG3C, TP53TG3D,
TP53TG3F, TPBGL, TPPP2, TPSG1, TPTE, TPTE2, TPTE2P2, TPTE2P5, TRERF1, TRIM17, TRIM29, TRIM36, TRIM50, TRIM54, TRIM55, TRIM66, TRIM71, TRIML1, TRPC5OS, TRPC7, TRPM3, TRPV5, TRRAP, TSACC, TSGA10,
TSGA10IP, TSHZ2, TSKS, TSNARE1, TSNAXIP1, TSPAN16, TSPEAR, TSPYL2, TSPYL5, TSPYL6, TSSK1B, TSSK2, TSSK3, TSSK6, TTC12, TTC21A, TTC23L, TTC29, TTC39A, TTC6, TTC7A, TTLL10, TTLL11, TTLL13, TTLL2,
TTLL6, TTLL8, TTN, TTYH1, TTYH2, TUBA3C, TUBA3D, TUBA3E, TUBB4A, TUBB4BP2, TUBBP8, TULP2, TXNDC2, TXNDC8, TXNRD3, TYRO3, TYRO3P, UBE2CP3, UBE2U, UBL4B, UBQLN3, UBQLNL, UBR4, UBTD1, UBXN10,
UGT3A1, ULBP3, ULK4, ULK4P1, UNC5B, UNC5C, UNC80, UPK3B, USH2A, USP17L11, USP17L2, USP17L6P, USP2, USP31, USP32P1, USP32P3, USP35, USP6, UTF1, UTS2R, UTY, VASN, VCX, VCX3A, VCX3B,
VDAC1P13, VN1R85P, VN2R19P, VPS37D, VSIG1, VSIG8, VSTM2L, VTN, VWA1, VWA3A, VWA3B, VWA5B2, VWF, VWFP1, WDR38, WDR62, WDR64, WDR82P1, WDR87, WDR90, WDR97, WFDC13, WFDC3, WFDC6, WFIKKN2,
WFS1, WHRN, WIPF3, WIZP1, WNK2, WNK3, WNT6, WNT8B, WT1, WWC2, XAGE1A, XAGE1B, XKR6, YBX1P3, YBX2, YBX3P1, YWHAEP1, YWHAEP7, ZAN, ZAR1, ZBBX, ZBTB16, ZBTB20, ZBTB32, ZBTB7C,
ZC2HC1B, ZC2HC1C, ZCCHC14, ZCWPW1, ZDHHC1, ZDHHC11, ZDHHC19, ZDHHC23, ZFAND4, ZFHX2, ZFHX3, ZFP91-CNTF, ZFPM1, ZFYVE28, ZFYVE9, ZIM2, ZMYND10, ZMYND12, ZMYND15, ZNF208, ZNF236, ZNF275, ZNF280B, ZNF299P, ZNF322P1,
ZNF33BP1, ZNF385B, ZNF444P1, ZNF460, ZNF473, ZNF516, ZNF536, ZNF541, ZNF559-ZNF177, ZNF560, ZNF587P1, ZNF628, ZNF646, ZNF648, ZNF653, ZNF676, ZNF679, ZNF680P1, ZNF683, ZNF704, ZNF705G, ZNF711, ZNF723, ZNF725P, ZNF727,
ZNF728, ZNF729, ZNF750, ZNF840P, ZNHIT1P1, ZNHIT2, ZNRF2P1, ZNRF2P2, ZP3RP, ZPBP, ZPBP2, ZSCAN1, ZSCAN23, ZSCAN5B, ZSWIM2, ZSWIM5
